malignant teratoma
Homo sapiens, Harmonizome dataset DISEASES Text-mining Gene-Disease Association Evidence Scores

Set type: disease
Association: gene-disease associations from automated text-mining of biomedical literature
Measurement: association by text-mining

Genes (64):
AFP, TG, ENO2, MRGPRD, POU5F1, NKX2-1, SYP, AVP, STK24, TP53, HAUS3, CD99, PRIMA1, TSHR, HIVEP3, STK26, PARVA, WNT2B, CALB2, RET, SMARCA4, ALPG, MLC1, ALPP, ALPL,
TSPY1, CYS1, CCL15, TSPY3, TSPY10, GPC3, MYOG, KRT20, CXCL14, CDX2, CHGA, SALL4, KRT7, S100A6, PADI4, HBA2, SRY, NUMBL, FGFR1, LGALS3, FGFR2, FGF8, HRAS, INA, CALCA,
LIPE, LYZ, NCAM1, FGF4, SGCA, CD68, KRT19, SLC26A4, NRAS, PYY, PTPN22, KRAS, KRT5, MUC2
